Compound: A68930
Species: Homo sapiens
Database: Probes & Drugs

Targets (22):
- DRD1 (dopamine receptor D1): agonist; biochemical pActivity 6.82
- DRD5 (dopamine receptor D5): agonist; biochemical pActivity 6.6
- ADRA2C (adrenoceptor alpha 2C): biochemical pActivity 7.4
- CYP2C19 (cytochrome P450 family 2 subfamily C member 19): biochemical pActivity 6.0
- FBXO3 (F-box protein 3): biochemical pActivity 4.6
- HTR2A (5-hydroxytryptamine receptor 2A): biochemical pActivity 5.31
- ADRA2A (adrenoceptor alpha 2A): biochemical pActivity 7.4
- ADRA2B (adrenoceptor alpha 2B): biochemical pActivity 7.4
- FFP: biochemical pActivity 4.1
- KDM4E (lysine demethylase 4E): biochemical pActivity 4.8
- CYP1A2 (cytochrome P450 family 1 subfamily A member 2): biochemical pActivity 4.8
- TP53 (tumor protein p53): biochemical pActivity 4.65
- HTR1A (5-hydroxytryptamine receptor 1A): biochemical pActivity 5.59
- CYP3A4 (cytochrome P450 family 3 subfamily A member 4): biochemical pActivity 4.5
- MAPT (microtubule associated protein tau): biochemical pActivity 4.7
- RORC (RAR related orphan receptor C): biochemical pActivity 4.57
- CYP2D6 (cytochrome P450 family 2 subfamily D member 6 (gene/pseudogene)): biochemical pActivity 4.5
- CYP2C9 (cytochrome P450 family 2 subfamily C member 9): biochemical pActivity 5.2
- DRD2 (dopamine receptor D2): biochemical pActivity 6.09; cellular pActivity 4.99
- HTR2B (5-hydroxytryptamine receptor 2B): biochemical pActivity 5.31
- HSD17B10 (hydroxysteroid 17-beta dehydrogenase 10): biochemical pActivity 7.0
- HTR2C (5-hydroxytryptamine receptor 2C): biochemical pActivity 5.31
